Organism: Macaca mulatta
Source: Gene Ontology annotations
Aspect: molecular function
Evidence codes: IEA electronic annotation

Genes annotated directly (1):
- CLP1 (cleavage factor polyribonucleotide kinase subunit 1): enables, IEA

GO term: ATP-dependent polyribonucleotide 5'-hydroxyl-kinase activity
Catalysis of the reaction: ATP + 5'-dephospho-RNA = ADP + 5'-phospho-RNA.
Identifier: GO:0051736
Synonyms: ATP-dependent polyribonucleotide kinase activity; ATP-dependent RNA kinase activity
Parent terms: is a ATP-dependent polynucleotide 5'-hydroxyl-kinase activity
